NONHSAG053620
Homo sapiens, miEAA, NPInter mature

microRNAs (3):
- hsa-miR-3167
- hsa-miR-876-5p
- hsa-miR-877-3p
